Mbd2 (methyl-CpG binding domain protein 2)
Mus musculus, TransmiR v3, literature

Activated microRNAs (1):
- mmu-mir-345: retinal ganglion cells, ChIP, Luciferase reporter assay; PMID 34853720
